APOC1 (Homo sapiens): relations recorded in MSigDB transcription factor motif sets

APOC1 has its expression controlled by NR1H3 [PMID 12032151]; RXRB [PMID 12032151].